# Type 2 diabetes mellitus_Hepatic Tissue_GSE2899

Organism: Homo sapiens
Source: Harmonizome dataset GEO Signatures of Differentially Expressed Genes for Diseases
Set type: disease perturbation
Association: gene-disease associations by differential expression of gene following disease perturbation
Measurement: gene expression by microarray

Increased expression (300):
SYT3, DPY30, E2F5, PSME3, VPS28, F7, SAE1, PCP2, RAG1, ARIH2, MRPL40, DUSP16, ARHGAP21, BACC1, RMND5A, HAND1, ITGAL, HIC1, TP53I13, CX3CL1, SF3B2, JARID2, SLC11A2, SLC35H1, METTL8,
METTL1, NSUN2, API5, MAEA, TOR1AIP2, N4BP1, SLC24A3, XPO7, MRPL13, GFER, DNM1, NFXL1, CPSF4, ADRA2C, GABPB1, MED24, ZNF598, PDZD11, CCDC152, AP2A2, CCNDBP1, RPL7A, UBTF, LCOR, TSPYL1,
ZNF706, PTHLH, GNG3, FOXK2, VPS53, MGAT1, ITGA3, RDX, TRPC4, GPX2, GSPT1, PRPF8, FNTA, SNORC, CHCHD5, RPS26, GUCY2D, RASAL3, PPRC1, PELI1, CSNK1D, YTHDF1, CUL4A, CCT5, CA6,
F2RL2, POLR2A, NUDCD3, ADGRL2, MRPL17, TENM2, MMP15, CDKN1A, ARHGEF18, CWC15, COQ3, PCDHB16, SRA1, RAB6A, EPOP, TMEM141, CAMP, CBX2, UNC119B, PCBP1, CDK2AP2, AIFM1, SLC7A5, RPL8, WASHC3,
ATP5MC1, GNAS, CSF3, HBG2, TENT5A, DNAJB2, IDE, SERBP1, TFF1, FARSB, GPATCH2, RPL13A, DESI1, ZNF213, NDC80, VTI1B, ROR1, GADD45B, EYA3, NFIL3, GARS1, COP1, CHMP7, GUCA1A, PAK4,
ILKAP, SLC4A1, HTT, AXIN1, HLA-DOA, SRCAP, RBBP4, NMT1, PIGN, GLRX, RBM14, SOCS5, RNASEH2B, MST1R, POLE3, ATP4A, FKBPL, LMBR1L, RAD23B, ZSWIM1, SEC31A, KRT20, GPANK1, FUT1, DCAF1,
SAP30L, TMED9, PSMC2, SLC35A1, EDN2, BACH1, CELSR2, LARP1, FGFR1OP2, POLD1, ANAPC1, VRK3, ANAPC13, RYK, ENTPD6, TBL2, DNAJC9, PEX11B, CCDC86, RAF1, GGNBP2, BUB3, SURF1, DENND2B, B3GALT6,
ARNT, VPS16, ABT1, AVP, MAP1LC3B, PRF1, USP25, RPS10, TRIM28, MYL12A, CNOT3, PUS1, SF3A1, USP19, DRD4, CHMP2A, ATP9A, KCNS1, ACTR1B, CINP, XAB2, UBFD1, ARL6IP4, GDI2, ATP7A,
DDAH2, NPEPL1, TRIR, ZKSCAN3, STT3A, FOXN1, ZNF622, HNRNPH3, FAM8A1, FGGY, WARS1, MYH14, HSF4, COPE, LAMA3, CYB5R4, TP63, ACP1, ARRB1, IL11RA, LRP10, SIAH1, NCBP1, ZNF358, HSPA4L,
MYBL2, SETD1A, DPM1, CDR2L, FOXRED1, NDUFS1, CHRNG, TCTA, CARM1, SLC4A3, RAPSN, FASLG, ALPG, EPB42, CCT2, STMN4, SUMO3, TOMM70, CNN1, KCNJ9, ANAPC5, TM7SF3, DCT, ABCE1, TRPC4AP,
CHMP6, PSMA2, CCT3, STUB1, SMARCD1, RPA3, PSMA7, PRPF31, TYRO3, MAN2C1, PSMD10, ADCY3, RBFOX2, PPM1G, PTGES3, OR2S2, POLR1H, PADI1, RPS3, PAX3, PSMG2, LTK, SSPOP, EFHD2, PTOV1,
LHB, P4HA2, FMNL3, JMJD8, DBNDD2, UPK3B, SIAH2, H3C15, RPS2, LY6D, TAF1B, THBS2, CAPN5, NXT1, GDAP2, HDLBP, DUSP9, ST8SIA3, ZFP14, ZDHHC6, EIF3G, SSBP2, PUF60, SPAST, TAP1

Decreased expression (300):
MED1 H2BC10 SLC48A1 TBXAS1 LY9 KRT6B BIK GOLM1 PTK2 CDT1 ASCL2 SIDT2 SPDEF CD4 KIF23 PHC1 UBTD2 PTPN14 HTR1A CYBC1 FSHB SDHAF1 ETV2 MAFG IL5
ABI1 ANKRD33B IST1 ST6GALNAC6 GDI1 PCNX3 MRPL15 NAT2 ALX3 GATA1 SELENOW KCNA4 IFT172 ORC1 ZFP28 SCGB1A1 MCM7 HADH POU2F3 PDE1B CACNA1C ZNF277 USP6NL TRAIP MMUT
CYP21A2 RPS6KA1 MECR ABCC12 LANCL1 TULP3 IMMT GTF3A HDAC5 FIGNL1 NPY OSBPL9 IFT25 LRWD1 BMP1 RPS6KB1 BOK ACAD9 MNAT1 ZBTB2 MYPOP SLC39A1 KPNB1 TRH ZNF574
FBXO6 C12orf43 LENG9 KCNQ1 ING1 ZBED3 GRIN1 ADCY4 TCF7L2 HTR7 SLC7A6 AKR1B1 TMT1A BTBD3 DLX2 FLI1 TFCP2 DDX56 RPS24 FGF11 KLF3 LAT KCNH1 UVRAG HCRT
COL2A1 GDNF MAP2K3 LRRC23 ACTL6A HOXD12 SLC34A2 ELF4 MKNK1 NFS1 POLR1B SPIB RNGTT NTRK3 CD96 HOXD10 CRHR1 ERCC2 SMARCAD1 GNAO1 UBE2C TNFSF12 NOG FSCN1 FZD7
GAL PHF1 H1-8 SHD SNX21 ZNF292 ZC3H11A CD27 OR4E2 NOC4L ARFGEF1 FHIT OR4C3 IRF4 CLCN4 EPHA5 UGT2A1 TBR1 BCL3 MYLK GHRHR AANAT CRAMP1 DHRSX H2AZ2
PARD6G CFAP68 NPTX2 RSAD2 SLU7 ELK4 SLC25A3 LIN7B SAA2-SAA4 GCDH UTP18 ELP5 GAA SLC29A1 EXOC8 GTPBP2 LIN9 NYNRIN DPF2 PPP4R2 CRIPTO LAMA5 CLEC11A POU2F1 PLAT
ARNT2 MTCH1 SH3BP1 SPRYD4 CHRM1 THRB C5orf34 HSF1 ACY1 MLX RREB1 SACK1G TADA2B DDX27 BAIAP2 PIKFYVE SINHCAF SSTR4 OR10J5 VAPB PF4 ZBTB7A MCM3AP EPHA4 PTDSS1
STAT5A PLEKHB2 HPCAL1 PTGR1 EFNA2 MSH2 SLC22A2 C5AR1 TSSK2 CREB1 CLCNKB HOXB13 TRMT10A CTF1 TULP1 PML MEOX1 PRDX2 WNT10B PGLYRP1 ACVRL1 CD2 EFL1 CD28 AAMP
KANSL2 MVP ARX CYP1A1 ASTN1 SLC35A4 PSD AMELY PTCD2 FCRLA ATOX1 CACHD1 GPR27 STRN4 CLN8 IL10 VIM IL4R NUDT19 PRKD2 REEP1 METAP2 GABRG3 UCHL1 ECT2
GNPTG STX1B TFCP2L1 HOXB3 EPAS1 WDR45 RSL24D1 NAA80 NMUR1 AURKAIP1 NTSR2 IRX3 CBLIF PIGX FBRS RGL2 YWHAZ KRT83 KRT84 FASTKD4 ELOVL3 IRF1 CDK18 PDCD2L PTPA
GOT1 PRRC2A ZFHX4 SIX5 CCR4 XTBD1 RANBP10 TIRAP IKBKE RAB3IL1 DICER1 PKNOX1 HOXD4 ATP13A2 AARD UROD TIMM17B FUT7 GDE1 B4GALT3 RMC1 DUSP2 FAM110A DYNC1I1 HR

Study: GSE2899
Link: http://www.ncbi.nlm.nih.gov/geo/query/acc.cgi?acc=GSE2899
